PLAGL1 (PLAG1 like zinc finger 1)
Homo sapiens, ChEA3 tissue library, endocrine glands

Content: genes co-expressed with the factor in samples of this tissue

Co-expressed genes (300):
CD83, PRDX3, MGARP, JAKMIP2, GSTA4, GNRHR, SULT2A1, NRK, LDLR, BTBD3, IDH1, IDI1, PAPSS2, FDX1, HSPE1, EXTL2, DLK1, IGDCC4, MOB4, CDKN1C, DLGAP1, ACSM3, BORCS7, HSD17B11, IGF2,
HPGD, HMGCR, TMEM41A, ATP5F1C, PEG3, CIDEB, RDX, PCSK6, AKAP7, MSMO1, MC2R, PTPRH, PPIF, FBN2, DHCR7, TMEM26, ZNF415, ASB4, PPP2R1A, BBS2, FGFR4, PET117, TCAF1, FGF9, HSPD1,
FDFT1, GALC, MAP3K15, ZNF711, ACP1, CYB5B, ACAT2, SC5D, CYP11A1, MTND4P12, PHYH, PON2, GRHPR, BORCS7-ASMT, SLC26A2, HSPE1P3, TMEM120A, HADHB, FGF12, LYVE1, MCF2, HSPE1-MOB4, QPRT, SLC46A3, FBXO10,
MAGEL2, NDUFB4, KCNT1, LPA, BCHE, POMT2, ECI2, TGFBR3, SIGLEC11, PRKAR2B, ADGRL3, PDHB, FAM222A, DHCR24, FDXR, SEMA6A, KIF3A, ETFRF1, AASDHPPT, SQLE, BSN, NR5A1, TNNI3, SOAT1, AQP11,
MRPL33, RP11-745O10.4, FN3K, TMEM97, CLRN1, HMGCS1, TSPAN7, SMS, NOSTRIN, CHCHD2, APOC1, SLC35D1, LDAH, ALPK3, SCARB1, LDHAP3, AMHR2, DECR1, NLGN3, MTFR1L, BEX3, SEPTIN6, CMTM8, ALDH1A2, PPM1E,
ADAMTS19, RBP1, LUZP2, NDUFB5, AOC3, MGST2, IMMT, ZFHX4, NDUFC1, SH3BP5, MRPS28, AC019181.3, PTS, NPTX1, TM7SF2, EIF4A1P4, ZNF541, APOBEC3C, USB1, DPP10, HSPD1P3, VCAM1, IGF2BP1, PLBD2, P3H2,
RPL17-C18orf32, ASH2L, ELP1, EPB41L1, MAPK1IP1L, FOXO4, RTL8B, NREP, COMT, MT-ND4L, RFTN2, IFT20, MYBPC3, ESD, FAM153B, TIMM8B, AMZ2P1, TCEAL9, INHA, SKP1, BCO2, SLC8A1, ARL2BP, ZNF117, NAALAD2,
SCAP, DACH1, DYNLT2B, EEF1E1, TSG101, CEP85L, NR0B1, GSTT2B, SLC26A6, CYP51A1, GRPEL1, LONP1, MDH1, SLC2A14, HSPD1P8, HSBP1, TBCA, CCM2L, DAAM2, ST3GAL6, GRAMD1B, UNG, CACNB2, MASP1, GSTA1,
RMDN2, UQCRQ, TXN2, LGALS4, TMPRSS11B, CREM, NIPSNAP3A, STAR, NAA38, ETFDH, PIGP, RPS26, MRPL16, AGRP, ENPP3, SGSH, MRAP, CAMK2N2, SH3PXD2B, CASP9, RBBP7, MON1A, COQ9, MT-ND4, MTATP6P1,
RP1-241P17.4, RALYL, POR, CYB5R3, APOC2, CTD-2021A8.3, LIMS4, ABCA5, NSUN4, SFXN4, AC104534.3, SIMC1, NDRG4, HSD17B7P2, CIMIP2B, ATP6V1C2, CYP21A2, PGRMC1, RPL9P28, TESK1, GIPC2, LIMS3, RPS4XP14, SNCG, PTPN7,
CDH20, FBXL7, HSPD1P7, APOA1, CRIPTO, CPN2, UQCRFS1, RHBDD2, ZIM2, MTND2P28, TMEM63C, MAT1A, AK3, RP11-941H19.1, ATP5PF, NUDT19, RWDD4, EBP, LSS, GSTT2, BBS4, MTRES1, C1orf53, SLC25A28, AC073072.7,
LDHB, PLB1, CLEC4M, RAB18, TSGA13, RP11-632C17__A.1, CEACAM1, PSMB5, BIRC7, ZMYM3, DUSP9, SLC25A14, ATP5F1CP1, SYP, MTND5P11, NDUFB5P1, NSDHL, DHX32, SYAP1, C8orf33, SPRY3, MTCO1P53, TSNAX, CD72, OAF
